Organism: Homo sapiens
Source: Rat Genome Database disease ontology annotations
Evidence codes: IAGP association of genotype and phenotype

Genes annotated directly (1):
- COX4I1 (cytochrome c oxidase subunit 4I1): IAGP from ClinVar; IAGP from OMIM; IAGP from ClinVar PMID:25741868; 1 more

Disease: mitochondrial complex IV deficiency nuclear type 16
A COX deficiency, benign infantile mitochondrial myopathy that has material basis in homozygous mutation in the COX4I1 gene on chromosome 16q24.1.
Identifier: DOID:0070501
Synonyms: COX4I1-RELATED CONDITION; MC4DN16
Parent terms: is a autosomal recessive disease; is a COX deficiency, benign infantile mitochondrial myopathy
